positive regulation of immunoglobulin production in mucosal tissue
Canis lupus familiaris, Gene Ontology annotations

Any process that activates or increases the frequency, rate or extent of immunoglobulin production in mucosal tissue.

Identifier: GO:2000558
Synonyms: positive regulation of antibody production in mucosal tissue
Parent terms: is a positive regulation of immunoglobulin production; is a positive regulation of immunoglobulin mediated immune response; is a regulation of immunoglobulin production in mucosal tissue
Regulates: positively regulates immunoglobulin production in mucosal tissue
Aspect: biological process
Evidence codes: IEA electronic annotation

Genes annotated directly (1):
- C17orf99: involved in, IEA
